Organism: Homo sapiens
Source: Enrichr library Orphanet Augmented 2021
Set type: genes associated with a disease
Resource: http://www.orphadata.org/

Genes (101):
BLVRB, NADK, NINJ1, CNPPD1, IGFLR1, LAMTOR2, SLC25A39, ICAM3, RAB8A, TSPO, TWF2, CNPY3, TNIP2, RFXANK, PPP4C, ARPC1B, DOK1, FAM110A, TCIRG1, CHMP6, ATP6V0B, B9D2, MSRB1, BCAP31, RILP,
CHMP2A, SCO2, RHOG, PSMB10, LAMTOR4, C19orf38, OAZ1, PGD, UNC93B1, GLA, PSENEN, TALDO1, RAB5IF, SHKBP1, TKT, MAP2K3, LSM10, IFI30, PGLS, AGTRAP, PPCDC, SH3BGRL3, PSMD13, TRIM21, PSMB3,
R3HDM4, CKLF, GPR108, MED11, TAGLN2, CARD19, COMMD5, CYB561D2, ATP6V0D1, GFUS, COPE, LMAN2, EDEM2, PPP1CA, LAMTOR1, IKBKG, APRT, RNASEK, TEN1, AP2S1, SERF2, ARPC3, PFN1, DNTTIP1, BLOC1S1,
NOSIP, BRMS1, ZDHHC12, PRELID1, SSNA1, PRR13, PSME1, ARPC4, CAP1, MAPKAPK3, NAGA, SNX17, RNF181, SUPT4H1, OSTF1, SCAMP2, STX10, ATP6V0E1, STXBP2, NOP10, CLIC1, RGS19, ORAI1, VASP, ZNF524,
FTL

Gene set: Transaldolase deficiency ORPHA:101028
